GO term: branched-chain 2-oxo acid dehydrogenase activity
Species: Caenorhabditis elegans
Database: Gene Ontology annotations
Description: Catalysis of the reaction: N(6)-[(R)-lipoyl]-L-lysyl-[dihydrolipoyllysine-residue (2-methylpropanoyl)transferase] + 3-methyl-2-oxobutanoate + H+ = N(6)-[(R)-S(8)-2-methylpropanoyldihydrolipoyl]-L-lysyl-[dihydrolipoyllysine-residue (2-methylpropanoyl)transferase] + CO2. Also acts on 4-methyl-2-oxopentanoate and (S)-3-methyl-2-oxopentanoate, so that it acts on the 2-oxo acids that derive from the action of transaminases on valine, leucine and isoleucine.
Identifier: GO:0003863
Parent terms: is a oxidoreductase activity, acting on the aldehyde or oxo group of donors, disulfide as acceptor
Aspect: molecular function
Evidence codes: EXP inferred from experiment; IEA electronic annotation

Genes annotated directly (2):
- bckd-1A (2-oxoisovalerate dehydrogenase subunit alpha;2-oxoisovalerate dehydrogenase subunit alpha, mitochondrial): enables, EXP PMID:15340492; IEA
- bckd-1B (2-oxoisovalerate dehydrogenase subunit beta, mitochondrial): enables, IEA
